GO term: methylmalonyl-CoA mutase activity
Species: Dictyostelium discoideum
Database: Gene Ontology annotations
Description: Catalysis of the reaction: (R)-methylmalonyl-CoA = succinyl-CoA.
Identifier: GO:0004494
Parent terms: is a intramolecular transferase activity
Aspect: molecular function
Evidence codes: IEA electronic annotation

Genes annotated directly (1):
- DDB_G0287563 (hypothetical protein): enables, IEA
